GO term: lymphocyte apoptotic process
Species: Mus musculus
Database: Gene Ontology annotations
Description: Any apoptotic process in a lymphocyte, a leukocyte commonly found in the blood and lymph that has the characteristics of a large nucleus, a neutral staining cytoplasm, and prominent heterochromatin.
Identifier: GO:0070227
Parent terms: is a leukocyte apoptotic process
Child terms with annotated genes: B cell apoptotic process (14); T cell apoptotic process (20)
Aspect: biological process
Evidence codes: IDA direct assay; IMP mutant phenotype

Genes annotated directly (2):
- Casp7 (caspase 7): involved in, IMP PMID:19168786
- Fas (Fas cell surface death receptor): acts upstream of or within, IDA PMID:15632112

Further genes annotated to more specific terms (30):
Akt1 Pkn1 Ripk1 Mir17 Bcl10 Siva1 Mir20a Rps6 Cyrib Lipa Bak1 Bax Bcl2l11 Tnfrsf21 Mir18 Colgalt2 Crkl Ebf4 Dnaja3 Il2ra Traf3ip2 Fasl Myc Nfkbiz Lmbr1l
Dffa Mir19a Kdelr1 Gli3 Il21
